Transcription factor: ZNF205 (zinc finger protein 205)
Species: Homo sapiens
Database: ChEA3, GTEx co-expression library
Content: the 300 genes whose expression follows the factor's most closely across GTEx samples

Co-expressed genes (300):
NUBP2, USP32, QTRT1, EDF1, ZNF133, SLC12A6, C1orf35, FAM3A, BMP2K, TACC3, MEI1, MRPS26, NME3, ANKS3, PPP2R3C, CBL, CDIPT, TPRA1, RFNG, ZNF662, ZNF200, ARID3B, PCNX1, AGFG1, CXorf65,
FAM53C, BCS1L, GPR18, AKIRIN2, KCTD15, CCNK, RPS15, ARL6IP4, CYB5R4, RPL18, RTL8A, PTPN7, ZNF444, PQBP1, E2F3, ELL, ATF7IP, NFATC3, ATG3, TAB1, RPL35, PSPC1, FGD1, RCSD1, GTPBP3,
ADAT1, HENMT1, IL17RC, RELT, SMO, COQ4, PHYHD1, RPS19BP1, STK17A, PPT2, TBK1, CORO7, RUBCNL, PIK3R5, PIK3CG, TTC16, LYAR, RPL36, CXXC1, THEMIS2, NELFB, IKZF1, CTPS2, TRIP12, NGLY1,
ARRDC5, WDR13, SSH2, SH3GLB2, TLK2, TRIM65, PRMT2IP, ACTR1B, DUS2, NLRP7, SHOC2, PPP6R1, FIP1L1, CCDC126, PHF20, RPS5, CYRIB, RPA2, ING5, SPOUT1, SMCHD1, CXCL16, M6PR, RNF19B, C12orf57,
NR2F6, RBM15, SNHG19, RPL24, ZNF837, AGTPBP1, SLC22A16, RNF138, CBY1, ZNF267, VCPIP1, ANKRD44, ZNF101, DPH7, NUP98, STAT4, NFYA, ARFGAP2, C3orf38, DOCK2, VCF1, CCNH, RAB40C, ST8SIA4, RAB8B,
GTPBP6, USP37, AKIRIN1, ASXL2, DUSP18, SLC26A8, AMN1, CROCC, JPT1, NUP58, CACNA2D4, GNA13, CYBB, PPP1R2, UBBP4, C5orf58, SKAP2, LCP2, NT5DC4, SNHG7, LOXHD1, SNHG8, CCNL2, LAPTM5, FERMT3,
SASH3, UCP2, VRK1, HVCN1, PAK2, VAV1, ACAP1, POLR2D, ZDHHC20, TRAF3IP3, CD53, AGO2, KIF27, GRB2, SUSD1, PIAS1, CD37, MZF1, TSNARE1, FBXL5, BAZ1A, UBTF, MED7, M1AP, BLTP3B,
IL12RB1, CFAP58, USP15, FAM78A, SNX20, MTF1, ASF1B, SH3GLB1, MTX1, PTPN22, PNPLA7, PTPRC, TMEM129, PRPF39, ITPRIPL1, CATSPER1, TBC1D17, SLC25A19, SLC16A3, HSF4, TDRD7, TRMT1L, IK, STK17B, ARHGAP45,
CTTN, RAC2, KLHL6, RABIF, INPP5D, CD86, KBTBD8, IL2RG, CMTM1, SIX5, GRK6, FBXO17, H2BC11, KPNB1, NME8, GPR65, CFAP92, PTMS, SNAP23, RNF139, FYB1, MIR646HG, DNAH17, LYN, SAMSN1,
ZNF74, TNFSF8, TPK1, DGCR2, CFAP45, CDC40, PARVG, PRR12, SUSD3, DIABLO, IFNAR2, CSNK1E, RPS28, ZNF831, VTI1A, CACUL1, ERI1, TAGAP, BIN2, FBXL13, WDR59, SCML4, ARHGAP9, EIF4G3, FANCD2,
STK4, ZNF517, CPSF3, BEND2, NCKAP1L, CAB39, TBC1D10C, RBM10, CEP63, LIMD2, VPS51, NUPR1, FMNL1, ZNF282, USP25, PLEK, EHD1, CCDC18, EFS, WIPF1, PAIP2, LTO1, SIRPD, CNTRL, RPL34,
PCED1B-AS1, TRMU, GMIP, SLC7A7, NR2C2, B4GALT5, PATL2, GRAP2, UIMC1, KIAA0586, ZMYND15, ITCH, AOAH, AKNA, APH1B, CLEC7A, CAPZB, IP6K2, WAS, TZMP1, ARHGAP25, DOCK8, TMX4, ARID3A, IL10RA
